Organism: Homo sapiens
Source: Harmonizome dataset GeneRIF Biological Term Annotations
Set type: biological term
Association: gene-biological term associations from literature-supported statements describing functions of genes
Measurement: association by literature curation

Genes (32):
- FBXO11 (F-box protein 11)
- SMAD4 (SMAD family member 4)
- TGFA (transforming growth factor alpha)
- SMAD2 (SMAD family member 2)
- IL6R (interleukin 6 receptor)
- MMP9 (matrix metallopeptidase 9)
- CLEC7A (C-type lectin domain containing 7A)
- CXCL8 (C-X-C motif chemokine ligand 8)
- SERPINE1 (serpin family E member 1)
- EYA4 (EYA transcriptional coactivator and phosphatase 4)
- NOS2 (nitric oxide synthase 2)
- MMP2 (matrix metallopeptidase 2)
- BCL6 (BCL6 transcription repressor)
- MBL2 (mannose binding lectin 2)
- TLR4 (toll like receptor 4)
- SFTPA1 (surfactant protein A1)
- MUC4 (mucin 4, cell surface associated)
- IL6 (interleukin 6)
- IFNG (interferon gamma)
- MUC2 (mucin 2, oligomeric mucus/gel-forming)
- MUC5AC (mucin 5AC, oligomeric mucus/gel-forming)
- TNF (tumor necrosis factor)
- TGFB1 (transforming growth factor beta 1)
- PTH (parathyroid hormone)
- MUC5B (mucin 5B, oligomeric mucus/gel-forming)
- TLR2 (toll like receptor 2)
- TLR5 (toll like receptor 5)
- ADAMTS13 (ADAM metallopeptidase with thrombospondin type 1 motif 13)
- RNASE3 (ribonuclease A family member 3)
- IL1B (interleukin 1 beta)
- LDHB (lactate dehydrogenase B)
- IL10 (interleukin 10)

Set: otitis
